MP_AGANGLIONIC_MEGACOLON
Mus musculus, MSigDB 2026.2.Mm, Mammalian Phenotype Ontology

extreme dilation of the colon due to defects in innervation from the ganglia, or absence of the ganglia of the myenteric plexus

Exact source: MP:0002926

Members (6):
- Ihh (Indian hedgehog)
- Ednrb (endothelin receptor type B)
- Aebp2 (AE binding protein 2)
- Sox10 (SRY (sex determining region Y)-box 10)
- Ret (ret proto-oncogene)
- Edn3 (endothelin 3)
